microRNA set: Deactivation of the beta-catenin transactivating complex
Species: Homo sapiens
Database: miEAA, miRPathDB Reactome mature

microRNAs (38):
hsa-miR-200c-3p, hsa-miR-34c-3p, hsa-miR-651-3p, hsa-miR-200b-3p, hsa-miR-193b-3p, hsa-miR-365a-3p, hsa-miR-30c-5p, hsa-miR-454-3p, hsa-miR-301b-3p, hsa-miR-34a-3p, hsa-miR-653-5p, hsa-miR-22-3p, hsa-miR-92a-3p, hsa-miR-184, hsa-miR-106a-5p, hsa-miR-744-5p, hsa-miR-34b-5p, hsa-miR-429, hsa-miR-597-3p, hsa-miR-4295, hsa-miR-449a, hsa-miR-130b-3p, hsa-miR-34a-5p, hsa-miR-200a-5p, hsa-miR-155-5p,
hsa-miR-671-5p, hsa-miR-138-5p, hsa-miR-296-3p, hsa-miR-140-5p, hsa-miR-130a-3p, hsa-miR-1287-5p, hsa-miR-378a-3p, hsa-miR-615-3p, hsa-miR-126-3p, hsa-miR-301a-3p, hsa-miR-134-5p, hsa-miR-3118, hsa-miR-3666
